Testicular cancer
Homo sapiens, Enrichr library Rare Diseases AutoRIF ARCHS4 Predictions

Set type: genes associated with a disease
Resource: https://amp.pharm.mssm.edu/geneshot/

Genes (200):
ABCC1, ABL1, ACIN1, AHCY, ANAPC1, ANKRD52, AP3D1, APH1A, ATXN2L, BAG6, BLTP2, CAD, CARM1, CCAR2, CDC42BPB, CHD4, CHERP, CLTC, CLUH, CNOT1, CNOT3, CPSF7, CTNNA1, CTNND1, DAG1,
DAZAP1, DCAF15, DDB1, DDX42, DHX37, DHX38, DIDO1, DOT1L, E2F1, EEF2, EIF3A, EIF3B, EIF3C, EIF4B, EIF4G1, EP400, EPHB4, ERF, ETF1, F11R, FBXL19, FDXR, FOXM1, FUBP3, FUS,
G3BP1, GANAB, GATAD2A, GCN1, GTF2I, GTF3C1, HCFC1, HDGF, HDLBP, HEATR1, HIRA, HNRNPA3, HNRNPAB, HNRNPL, HNRNPU, HNRNPUL1, HTT, HUWE1, HYOU1, ICMT, ILF3, INCENP, INPPL1, INTS1, IPO5,
IPO7, KDM3B, KDM5C, KHSRP, KIFC1, KPNB1, LARP1, LMNB1, LMNB2, LONP1, LRPPRC, LRRC59, MCM3AP, MCM4, MDN1, MLEC, MOGS, MTOR, MYBBP1A, MYBL2, NAA50, NACC1, NCAPD2, NELFB, NFE2L1,
NOMO1, NONO, NOP9, NPLOC4, NR5A1, NSD1, NUFIP2, NUP153, NUP188, NUP205, PABPC4, PBX2, PES1, PFAS, PHRF1, PIP5K1A, PLCB3, PLCG1, PODXL, POLR2A, POM121, PPRC1, PRKCSH, PRKDC, PRPF19,
PRPF8, PRR12, PRRC2A, PSMD3, PTBP1, RAD23B, RANGAP1, RAVER1, RBM12, RCC2, RFWD3, RPTOR, RTEL1, SCARB1, SCRIB, SEC16A, SEC61A1, SENP3, SEPHS1, SEPTIN9, SERBP1, SETD1A, SF3B3, SFPQ, SLC39A7,
SLC4A2, SLC7A1, SMARCD1, SMARCD2, SMG5, SMPD4, SND1, SNRNP200, SPINDOC, SRCAP, SREBF2, SRRM2, SRRT, SSRP1, ST3GAL4, STK24, STRN, STRN4, SUPT6H, SYMPK, SZRD1, TAF15, TAOK2, TCF20, TEAD2,
TEAD4, TICRR, TJP2, TKT, TRAF7, TRIM28, TRIM71, TRIP12, TRRAP, U2AF2, UBFD1, UBP1, UBR4, UBTF, UPF1, URB1, VARS1, VCP, WDR5, WWC2, XAB2, XPO1, ZBTB12, ZC3H7B, ZDHHC5
